# cell projection organization

Organism: Danio rerio
Source: ZFIN single-gene phenotypes, by affected structure or process
Aspect: biological process

A process that is carried out at the cellular level which results in the assembly, arrangement of constituent parts, or disassembly of a prolongation or process extending from a cell, e.g. a flagellum or axon.

Genes whose perturbation gives this phenotype (1):
- cfl1 (cofilin 1): (disrupted) AB/TU + MO2-cfl1 ZDB-PUB-110110-17

Further genes annotated to more specific terms (288):
unm_tm276y, spg11, unm_ty77z, cdh4, ndr2, ttc8, ncam1b, bdnf, kctd13, sirt2, tmem67, washc5, brd, shha, mapk3, robo3, kif22, gli2a, fezf2, fuzz, smn1, notum2, cln3, foxd1, unm_tj256,
tenm4, septin15, flt4, foxj1a, unm_tk48z, grna, nrp1a, srrm4, lpar3, rtn4r, top2b, ache, slbp, sema3d, smo, wdr35, late, apobec2a, ncoa3, chp1, unm_p32cqeg, akap12b, rtn4a, fus, disp1,
gna, bluk, tppp2, ift57, als2b, arl13b, ocrl, ptprfb, mmp2, ift70, tpp1, ift88, ext2, col6a4a, amotl2a, mir125b-1, ptprfa, grk5l, tot, rgs4, apobec2b, spast, rnf31, si:ch211-185a18.2, glrx2,
gli1, col6a2, mib1, pink1, coro1a, lhx2b, cnr1, col6a3, notch1a, nos1, tlcd3ba, dync2li1, nostrin, cyfip2, ift54, prdm14, odad3, atl1, myo7aa, dnaaf19, rfx2, rbm7, jag2b, ascc1, exosc8,
ccsapb, col4a5, ap1s1, ntn1a, dhv, slc35b2, cdh2, rb1, tps, myf6, anos1a, tcf7l1b, ssx2ipa, zfyve26, rgd, clew, rpe, esa, ift172, med12, adcy8, gjc4b, arl6ip1, fzd3a, agrn,
diaph2, cnga2a, cpsf1, scrib, lama1, loe, tmem59l, unm_tw3z, dync2i2, trpc1, col6a4b, dpysl3, ruvbl2, ahi1, unm_tv59z, pam, cdh11, lpin1a, pax2a, fgf19, unm_tm43, miss, wnt11, mich, ulk2,
jazf1b, isl1a, mycbp2, shir, tncb, l1cama, ddl, unm_ty31y, boc, dub, dla, kif15, ccdc28b, prickle1a, ptgs2a, ak5, ttll6, ccdc80l1, rabep1, l1camb, sema5a, gle1, olfm1a, pigk, cep83,
tardbpb, nsfa, slc12a8, cobl, poc1b, cxcr4b, neurog1, ntn1b, chrna1, stk36, unm_tp32, mkn, fgf8a, lamb1a, dagla, unm_tc38, cnpy1, rer1, dcc, daam1a, gmds, mio, apc, pcdh15a, cetn4,
gars1, gli2b, plxna3, dusp26, gas7a, chd7, robo2, hnrnpr, ppp4ca, cxcl12b, mecp2, katna1, boj, asah1b, st8sia2, cxcl12a, sema3aa, appb, chodl, fam53b, tbx6, trarg1a, dpysl2b, mapk8ip3, ncam1a,
dync2h1, flncb, lamc1, olfm2a, dynlt5, cntn2, capn1a, enpp2, rtn4b, kif5aa, woe, alcamb, ascl1a, mmp14a, ttn.2, ist1, kifbp, s1pr1, abcc4, rsph9, tard, mfn2, pitpnaa, aldh1a2, exosc3,
gdf6a, ptgs1, trip4, tubb4bb, unm_tm147z, dbl, brek, unm_tc265y, ptger4a, nedd1, plod3, unm_tv56, extl3, fbxo5, col19a1, fmr1, unm_ty6z, vegfc, bln, dzip1, slc17a6b, slc33a1, walk, tmem41b, cdc14aa,
unm_tm46z, vangl2, atoh7, ptch2, nkx2.2a, exa, kof, tekt3, musk, scn1bb, beyo, islr2, emx3

Identifier: GO:0030030
Synonyms: cell projection organisation
Parent terms: is a cellular component organization
Child terms with annotated genes: cell projection assembly (68); cell projection morphogenesis (215); plasma membrane bounded cell projection organization (289)
